Organism: Bos taurus
Source: Gene Ontology annotations
Aspect: biological process
Evidence codes: IBA biological aspect of ancestor; IEA electronic annotation

Genes annotated directly (2):
- LATS1 (large tumor suppressor kinase 1): involved in, IEA
- TOP2A (DNA topoisomerase II alpha): involved in, IBA

Further genes annotated to more specific terms (102):
A0A3Q1LMR9 A0A3Q1M588 A0ACM8Q8X2 ABRAXAS1 ABRAXAS2 AKAP8 AKAP8L ANKRD53 ARHGEF10 AURKB BCCIP CCDC61 CCNB1 CDT1 CENPA CENPE CENPI CHAMP1 CHEK2 CHMP1B CHMP3 CHMP4A CHMP4C CHMP5 CHMP6
CUL3 DIS3L2 EML3 EML4 ESPL1 H3-3A H3-3D H3-4 H3-5 KATNB1 KIF11 KIF14 KIF18A KIF18B KIF22 KIF2A KIF2C KIF3B KIF3C KIF4A KIFC1 KNSTRN KNTC1 KPNB1 LOC101904477
LOC132345077 LOC613345 LOC781224 LSM14A MAP10 MAPRE1 MIS12 MISP MZT1 NCAPD2 NCAPD3 NCAPG NCAPG2 NCAPH NCAPH2 NDC80 NIPBL NSL1 NUDC NUP62 NUSAP1 PHF13 PLK1 PRICKLE1 PSRC1
RACGAP1 RAN RB1 RHOA RRS1 SEH1L SKA1 SKA2 SKA3 SMC2 SMC4 SPAG5 SPDL1 SPICE1 STAG1 STAG2 TEX14 TPX2 TTK TUBG1 TUBG2 VPS4A VPS4B WAPL WRAP73
ZW10 ZWINT

GO term: sister chromatid segregation
The cell cycle process in which sister chromatids are organized and then physically separated and apportioned to two or more sets.
Identifier: GO:0000819
Parent terms: is a chromosome organization; is a nuclear chromosome segregation
Child terms with annotated genes: mitotic sister chromatid segregation (101); sister chromatid biorientation (2)
